Organism: Homo sapiens
Source: miEAA, miRPathDB GO Molecular function mature

microRNAs (3):
- hsa-miR-3141
- hsa-miR-34a-5p
- hsa-miR-27a-5p

microRNA set: syntaxin-1 binding
